# TG(22:4(7Z,10Z,13Z,16Z)/20:5(5Z,8Z,11Z,14Z,17Z)/18:3(9Z,12Z,15Z))

Organism: Homo sapiens
Source: Harmonizome dataset HMDB Metabolites of Enzymes
Set type: metabolite
Association: protein-metabolite associations by manual literature curation
Measurement: association by literature curation

Genes (34):
APOA1 APOA4 APOA5 APOB APOC3 APOE CD36 CEL CES1 CETP CPT1A CPT1B CPT2 DGAT1 DGAT2 LIPA LIPC LIPE LIPF LIPG LPL MGLL MOGAT1 MOGAT2 MOGAT3
MTTP P4HB PLB1 PNLIP PNLIPRP1 PNLIPRP2 PNPLA3 PNPLA4 SLC27A1

Link: http://www.hmdb.ca/metabolites/HMDB54876
